GO term: DNA strand invasion
Species: Sus scrofa
Database: Gene Ontology annotations
Description: The process in which the nucleoprotein complex (composed of the broken single-strand DNA and the recombinase) searches and identifies a region of homology in intact duplex DNA. The broken single-strand DNA displaces the like strand and forms Watson-Crick base pairs with its complement, forming a duplex in which each strand is from one of the two recombining DNA molecules.
Identifier: GO:0042148
Synonyms: Rad51-mediated strand invasion; strand invasion
Parent terms: is a DNA metabolic process; part of DNA recombination
Child terms with annotated genes: meiotic strand invasion (1)
Aspect: biological process
Evidence codes: IBA biological aspect of ancestor; IEA electronic annotation

Genes annotated directly (3):
- XRCC2 (X-ray repair cross complementing 2): involved in, IBA; IEA
- RFFL (ring finger and FYVE like domain containing E3 ubiquitin protein ligase): involved in, IBA; IEA
- DMC1 (DNA meiotic recombinase 1): involved in, IBA

Further genes annotated to more specific terms (1):
PSMC3IP
